Organism: Homo sapiens
Source: DGIdb

Targets (6):
- BRD4 (bromodomain containing 4): inhibitor; GuideToPharmacology
- FLT3 (fms related receptor tyrosine kinase 3): inhibitor; ChEMBL
- JAK1 (Janus kinase 1): inhibitor; GuideToPharmacology
- JAK2 (Janus kinase 2): inhibitor; CIViC, ChEMBL, GuideToPharmacology, JAX-CKB, MyCancerGenome, TdgClinicalTrial
- JAK3 (Janus kinase 3): inhibitor; GuideToPharmacology
- TYK2 (tyrosine kinase 2): inhibitor; GuideToPharmacology

Compound: FEDRATINIB
